# AMPA glutamate receptor complex

Organism: Mus musculus
Source: Gene Ontology annotations
Aspect: cellular component
Evidence codes: IBA biological aspect of ancestor; IDA direct assay; IEA electronic annotation; ISO sequence orthology; ISS sequence or structural similarity

An assembly of four or five subunits which form a structure with an extracellular N-terminus and a large loop that together form the ligand binding domain. The C-terminus is intracellular. The ionotropic glutamate receptor complex itself acts as a ligand gated ion channel; on binding glutamate, charged ions pass through a channel in the center of the receptor complex. The AMPA receptors mediate fast synaptic transmission in the CNS and are composed of subunits GluR1-4, products from separate genes. These subunits have an extracellular N-terminus and an intracellular C-terminus.

Genes annotated directly (31):
- Gria4 (glutamate receptor, ionotropic, AMPA4 (alpha 4)): part of, IDA (part of brain) PMID:15883194; IDA PMID:22632720; IBA; ISO; 1 more
- Cacng2 (calcium channel, voltage-dependent, gamma subunit 2): part of, IDA PMID:22632720; ISS; IBA; ISO; 1 more
- Cnih3 (cornichon family AMPA receptor auxiliary protein 3): part of, ISO; ISS; IEA
- Sacm1l (SAC1 suppressor of actin mutations 1-like (yeast)): part of, IDA PMID:22632720
- Porcn (porcupine O-acyltransferase): part of, IDA PMID:22632720
- Cacng5 (calcium channel, voltage-dependent, gamma subunit 5): part of, ISS; IBA; ISO; IEA
- Olfm1 (olfactomedin 1): part of, IDA PMID:22632720
- Shisa8 (shisa family member 8): part of, IBA
- Cacng8 (calcium channel, voltage-dependent, gamma subunit 8): part of, ISS; IBA; ISO
- Grid2 (glutamate receptor, ionotropic, delta 2): part of, IBA
- Gria1 (glutamate receptor, ionotropic, AMPA1 (alpha 1)): part of, IDA (part of brain) PMID:15883194; IDA PMID:1699805; IDA PMID:22632720; IBA; 2 more
- Cpt1c (carnitine palmitoyltransferase 1c): part of, IDA PMID:22632720
- Cacng7 (calcium channel, voltage-dependent, gamma subunit 7): part of, ISS; IBA; ISO; IEA
- Cnih2 (cornichon family AMPA receptor auxiliary protein 2): part of, ISO; ISS
- Cacng3 (calcium channel, voltage-dependent, gamma subunit 3): part of, IDA PMID:22632720; ISS; IBA; ISO; 1 more
- Shisa6 (shisa family member 6): part of, IDA PMID:22632720; IBA
- Vwc2 (von Willebrand factor C domain containing 2): part of, IDA PMID:22632720; IBA
- Lrrtm4 (leucine rich repeat transmembrane neuronal 4): part of, IDA PMID:22632720
- Abhd12 (abhydrolase domain containing 12): part of, IDA PMID:22632720
- Grid1 (glutamate receptor, ionotropic, delta 1): part of, IBA
- Olfm2 (olfactomedin 2): part of, IDA PMID:22632720
- Nrn1 (neuritin 1): part of, IDA PMID:22632720
- Dlg4 (discs large MAGUK scaffold protein 4): part of, IDA (part of brain) PMID:15883194; IDA PMID:22632720
- Cacng4 (calcium channel, voltage-dependent, gamma subunit 4): part of, IDA PMID:22632720; ISS; IBA; ISO; 1 more
- Vwc2l (von Willebrand factor C domain-containing protein 2-like): part of, IDA PMID:22632720; IBA
- Dlg3 (discs large MAGUK scaffold protein 3): part of, IDA PMID:22632720
- Gria3 (glutamate receptor, ionotropic, AMPA3 (alpha 3)): part of, IDA PMID:22632720; ISS; IBA; ISO; 1 more
- Shisa9 (shisa family member 9): part of, IDA PMID:22632720; IBA
- Gria2 (glutamate receptor, ionotropic, AMPA2 (alpha 2)): part of, IDA (part of brain) PMID:15883194; IDA PMID:22632720; IBA; ISO; 1 more
- Olfm3 (olfactomedin 3): part of, IDA PMID:22632720
- Abhd6 (abhydrolase domain containing 6): part of, IDA PMID:22632720; IBA

Shown not to apply (1):
- Shisa7 (shisa family member 7): part of, IDA PMID:31601770

Identifier: GO:0032281
Synonyms: alpha-amino-3-hydroxy-5-methyl-4-isoxazolepropionic acid selective glutamate receptor complex; AMPA-selective glutamate receptor complex
Parent terms: is a ionotropic glutamate receptor complex
